Organism: Homo sapiens
Source: GenCC gene-disease validity submissions

Genes (11):
- ALG10B (ALG10 alpha-1,2-glucosyltransferase B): limited (autosomal dominant, ClinGen) PMID:14525949 PMID:37071726
- CACNA1C (calcium voltage-gated channel subunit alpha1 C): moderate (autosomal dominant, ClinGen) PMID:23677916 PMID:24728418
- CALM1 (calmodulin 1): definitive (autosomal dominant, ClinGen) PMID:16556865 PMID:23388215
- CALM2 (calmodulin 2): definitive (autosomal dominant, ClinGen) PMID:16556865 PMID:23388215
- CALM3 (calmodulin 3): definitive (autosomal dominant, ClinGen) PMID:16556865 PMID:23388215
- CAV3 (caveolin 3): limited (autosomal dominant, ClinGen) PMID:14663034 PMID:17060380; limited (autosomal dominant, G2P) PMID:31983240
- KCNH2 (potassium voltage-gated channel subfamily H member 2): definitive (autosomal dominant, ClinGen) PMID:7736582 PMID:7889573
- KCNJ2 (potassium inwardly rectifying channel subfamily J member 2): limited (autosomal dominant, ClinGen) PMID:11371347 PMID:12148092; limited (autosomal dominant, G2P) PMID:31983240
- KCNQ1 (potassium voltage-gated channel subfamily Q member 1): definitive (autosomal dominant, ClinGen) PMID:8528244 PMID:8872472
- RNF207 (ring finger protein 207): limited (autosomal dominant, Ambry Genetics)
- TRDN (triadin): strong (autosomal recessive, ClinGen) PMID:25922419 PMID:26768964

Shown not to apply (6):
- KCNJ5 (potassium inwardly rectifying channel subfamily J member 5): disputed evidence (autosomal dominant, ClinGen) PMID:20560207 PMID:23872692; disputed evidence (autosomal dominant, G2P) PMID:31983240
- KCNE2 (potassium voltage-gated channel subfamily E regulatory subunit 2): disputed evidence (autosomal dominant, ClinGen) PMID:10219239 PMID:11101505; disputed evidence (autosomal dominant, G2P) PMID:31983240
- SCN4B (sodium voltage-gated channel beta subunit 4): disputed evidence (autosomal dominant, ClinGen) PMID:12930796 PMID:15007009; disputed evidence (autosomal dominant, G2P) PMID:31983240
- SNTA1 (syntrophin alpha 1): disputed evidence (autosomal dominant, ClinGen) PMID:18591664 PMID:19684871; disputed evidence (autosomal dominant, G2P) PMID:31983240
- ANK2 (ankyrin 2): disputed evidence (autosomal dominant, ClinGen) PMID:10579720 PMID:12571597; disputed evidence (autosomal dominant, G2P) PMID:31983240
- AKAP9 (A-kinase anchoring protein 9): disputed evidence (autosomal dominant, ClinGen) PMID:11799244 PMID:18093912; disputed evidence (autosomal dominant, G2P) PMID:31983240

Disease: long QT syndrome
Identifier: MONDO:0002442
